microRNA set: positive regulation of polyamine transmembrane transport (GO:1902269)
Species: Homo sapiens
Database: miEAA, GO Annotations indirect mature

microRNAs (35):
hsa-miR-124-5p, hsa-miR-151a-3p, hsa-miR-17-5p, hsa-miR-186-5p, hsa-miR-192-3p, hsa-miR-19a-3p, hsa-miR-19b-3p, hsa-miR-2110, hsa-miR-2116-5p, hsa-miR-22-5p, hsa-miR-297, hsa-miR-30a-5p, hsa-miR-30b-5p, hsa-miR-30c-5p, hsa-miR-30d-5p, hsa-miR-30e-5p, hsa-miR-3149, hsa-miR-379-3p, hsa-miR-380-3p, hsa-miR-411-3p, hsa-miR-4271, hsa-miR-433-3p, hsa-miR-4423-5p, hsa-miR-4495, hsa-miR-4506,
hsa-miR-4677-5p, hsa-miR-4725-3p, hsa-miR-567, hsa-miR-578, hsa-miR-633, hsa-miR-643, hsa-miR-6501-5p, hsa-miR-675-3p, hsa-miR-6780b-5p, hsa-miR-744-3p
